# IMP biosynthetic process

Organism: Candida parapsilosis CDC317
Source: Gene Ontology annotations
Aspect: biological process
Evidence codes: IEA electronic annotation

The chemical reactions and pathways resulting in the formation of IMP, inosine monophosphate.

Genes annotated directly (1):
- ADE17 (bifunctional phosphoribosylaminoimidazolecarboxamide formyltransferase/IMP cyclohydrolase): acts upstream of or within, IEA

Further genes annotated to more specific terms (4):
- ADE2 (phosphoribosylaminoimidazole carboxylase)
- ADE5,7 (bifunctional aminoimidazole ribotide synthase/glycinamide ribotide synthase)
- ADE6 (phosphoribosylformylglycinamidine synthase)
- CPAR2_211870 (AMP deaminase)

Identifier: GO:0006188
Synonyms: IMP anabolism; IMP biosynthesis; IMP formation; IMP synthesis
Parent terms: is a purine ribonucleotide biosynthetic process; is a purine ribonucleoside monophosphate biosynthetic process; is a IMP metabolic process
Child terms with annotated genes: 'de novo' IMP biosynthetic process (3); IMP salvage (1)
